Organism: Homo sapiens
Source: Harmonizome dataset Sanger Dependency Map Cancer Cell Line Proteomics
Set type: cell line
Association: gene-cell line associations by differential expression of genes across cell lines
Measurement: protein expression by mass spectrometry

Higher abundance (99):
- APC2 (APC regulator of Wnt signaling pathway 2)
- ARHGAP17 (Rho GTPase activating protein 17)
- ARHGEF12 (Rho guanine nucleotide exchange factor 12)
- BAX (BCL2 associated X, apoptosis regulator)
- BID (BH3 interacting domain death agonist)
- BPHL (biphenyl hydrolase like)
- BTF3 (basic transcription factor 3)
- C19orf47 (chromosome 19 open reading frame 47)
- CAPRIN1 (cell cycle associated protein 1)
- CAVIN2 (caveolae associated protein 2)
- CCDC50 (coiled-coil domain containing 50)
- CCDC73 (coiled-coil domain containing 73)
- CCNB1 (cyclin B1)
- CD40 (CD40 molecule)
- CD58 (CD58 molecule)
- CD86 (CD86 molecule)
- CDV3 (CDV3 homolog)
- CENPM (centromere protein M)
- CETN3 (centrin 3)
- CHMP4A (charged multivesicular body protein 4A)
- CLIC2 (CLIC family member 2)
- CLUH (CLUH binding protein of NUMT mRNA)
- CSK (C-terminal Src kinase)
- DFFA (DNA fragmentation factor subunit alpha)
- DOHH (deoxyhypusine hydroxylase)
- EDRF1 (erythroid differentiation regulatory factor 1)
- EIF1 (eukaryotic translation initiation factor 1)
- EIF2A (eukaryotic translation initiation factor 2A)
- EIF3K (eukaryotic translation initiation factor 3 subunit K)
- ENY2 (ENY2 transcription and export complex 2 subunit)
- EXOSC8 (exosome component 8)
- FAM107B (family with sequence similarity 107 member B)
- FAS (Fas cell surface death receptor)
- FKBP5 (FKBP prolyl isomerase 5)
- GDE1 (glycerophosphodiester phosphodiesterase 1)
- GIGYF2 (GRB10 interacting GYF protein 2)
- GPHN (gephyrin)
- GRHPR (glyoxylate and hydroxypyruvate reductase)
- HLA-DRB1 (major histocompatibility complex, class II, DR beta 1)
- HLA-G (major histocompatibility complex, class I, G)
- HSPA4L (heat shock protein family A (Hsp70) member 4 like)
- IFT46 (intraflagellar transport 46)
- IGHG1 (immunoglobulin heavy constant gamma 1 (G1m marker))
- IGKC (immunoglobulin kappa constant)
- INO80B (INO80 complex subunit B)
- ISOC1 (isochorismatase domain containing 1)
- KNSTRN (kinetochore localized astrin (SPAG5) binding protein)
- MAGI1 (membrane associated guanylate kinase, WW and PDZ domain containing 1)
- MEA1 (male-enhanced antigen 1)
- MUC16 (mucin 16, cell surface associated)
- NCAPH (non-SMC condensin I complex subunit H)
- NCK1 (NCK adaptor protein 1)
- NKPD1 (NTPase KAP family P-loop domain containing 1)
- NMD3 (NMD3 ribosome export adaptor)
- NOVA2 (NOVA alternative splicing regulator 2)
- NPR2 (natriuretic peptide receptor 2)
- NT5DC1 (5'-nucleotidase domain containing 1)
- NUFIP2 (nuclear FMR1 interacting protein 2)
- NUP62 (nucleoporin 62)
- PALS1 (protein associated with LIN7 1, MAGUK p55 family member)
- PIP4K2A (phosphatidylinositol-5-phosphate 4-kinase type 2 alpha)
- PLA2G4A (phospholipase A2 group IVA)
- POLE3 (DNA polymerase epsilon 3, accessory subunit)
- POLE4 (DNA polymerase epsilon 4, accessory subunit)
- POLR2H (RNA polymerase II, I and III subunit H)
- PSME2 (proteasome activator subunit 2)
- PTER (phosphotriesterase related)
- RANGRF (RAN guanine nucleotide release factor)
- RILPL2 (Rab interacting lysosomal protein like 2)
- RIPK2 (receptor interacting serine/threonine kinase 2)
- RNF138 (ring finger protein 138)
- RPLP2 (ribosomal protein lateral stalk subunit P2)
- RRM2 (ribonucleotide reductase regulatory subunit M2)
- SCARB1 (scavenger receptor class B member 1)
- SERPINB6 (serpin family B member 6)
- SERPINB9 (serpin family B member 9)
- SH3KBP1 (SH3 domain containing kinase binding protein 1)
- SLU7 (spliceosome associated SLU7)
- SNX2 (sorting nexin 2)
- SRI (sorcin)
- STK38L (serine/threonine kinase 38 like)
- SUB1 (SUB1 regulator of transcription)
- SVIP (small VCP interacting protein)
- TAF12 (TATA-box binding protein associated factor 12)
- TANK (TRAF family member associated NFKB activator)
- TARBP2 (TARBP2 subunit of RISC loading complex)
- THTPA (thiamine triphosphatase)
- TMSB4X (thymosin beta 4 X-linked)
- TNFAIP8 (TNF alpha induced protein 8)
- TSHZ2 (teashirt zinc finger homeobox 2)
- TXN (thioredoxin)
- UBAP2 (ubiquitin associated protein 2)
- UBE2C (ubiquitin conjugating enzyme E2 C)
- UCK2 (uridine-cytidine kinase 2)
- UFM1 (ubiquitin fold modifier 1)
- USP37 (ubiquitin specific peptidase 37)
- VTN (vitronectin)
- ZFAND6 (zinc finger AN1-type containing 6)
- ZNF706 (zinc finger protein 706)

Lower abundance (97):
- AAMDC (adipogenesis associated Mth938 domain containing)
- AASS (aminoadipate-semialdehyde synthase)
- ABCC4 (ATP binding cassette subfamily C member 4 (PEL blood group))
- ABHD12 (abhydrolase domain containing 12, lysophospholipase)
- AHRR (aryl hydrocarbon receptor repressor)
- ARFGEF3 (ARFGEF family member 3)
- ARRB2 (arrestin beta 2)
- ASAP1 (ArfGAP with SH3 domain, ankyrin repeat and PH domain 1)
- ATAD1 (ATPase family AAA domain containing 1)
- ATP2A2 (ATPase sarcoplasmic/endoplasmic reticulum Ca2+ transporting 2)
- BRD1 (bromodomain containing 1)
- CADM4 (cell adhesion molecule 4)
- CAMK2G (calcium/calmodulin dependent protein kinase II gamma)
- CAMSAP2 (calmodulin regulated spectrin associated protein family member 2)
- CATSPER3 (cation channel sperm associated 3)
- CBX2 (chromobox 2)
- CCDC127 (coiled-coil domain containing 127)
- CD151 (CD151 molecule (Raph blood group))
- CDKAL1 (CDKAL1 threonylcarbamoyladenosine tRNA methylthiotransferase)
- CERS2 (ceramide synthase 2)
- CLPTM1L (CLPTM1 like)
- COLGALT1 (collagen beta(1-O)galactosyltransferase 1)
- CYFIP1 (cytoplasmic FMR1 interacting protein 1)
- DNAH9 (dynein axonemal heavy chain 9)
- DPP10 (dipeptidyl peptidase like 10)
- DRD2 (dopamine receptor D2)
- EPN3 (epsin 3)
- EXOC4 (exocyst complex component 4)
- EZR (ezrin)
- FAM184B (family with sequence similarity 184 member B)
- FECH (ferrochelatase)
- FIBP (FGF1 intracellular binding protein)
- FNDC3A (fibronectin type III domain containing 3A)
- FNDC3B (fibronectin type III domain containing 3B)
- GALNT7 (polypeptide N-acetylgalactosaminyltransferase 7)
- GBP1 (guanylate binding protein 1)
- GHDC (GH3 domain containing)
- GLA (galactosidase alpha)
- GNS (glucosamine (N-acetyl)-6-sulfatase)
- GPATCH1 (G-patch domain containing 1)
- GTPBP3 (GTP binding protein 3, mitochondrial)
- HADHB (hydroxyacyl-CoA dehydrogenase trifunctional multienzyme complex subunit beta)
- HM13 (histocompatibility minor 13)
- HNRNPUL2 (heterogeneous nuclear ribonucleoprotein U like 2)
- HSDL2 (hydroxysteroid dehydrogenase like 2)
- HSPB1 (heat shock protein family B (small) member 1)
- IREB2 (iron responsive element binding protein 2)
- KANSL3 (KAT8 regulatory NSL complex subunit 3)
- KIAA2013 (KIAA2013)
- LCLAT1 (lysocardiolipin acyltransferase 1)
- LOC100131795
- LOC105371242
- MAP3K20 (mitogen-activated protein kinase kinase kinase 20)
- MGMT (O-6-methylguanine-DNA methyltransferase)
- MINPP1 (multiple inositol-polyphosphate phosphatase 1)
- MTA3 (metastasis associated 1 family member 3)
- MTX2 (metaxin 2)
- MYADM (myeloid associated differentiation marker)
- MYT1L (myelin transcription factor 1 like)
- NAA40 (N-alpha-acetyltransferase 40, NatD catalytic subunit)
- NADK2 (NAD kinase 2, mitochondrial)
- OXNAD1 (oxidoreductase NAD binding domain containing 1)
- PEPD (peptidase D)
- PHF2 (PHD finger protein 2)
- PIGK (phosphatidylinositol glycan anchor biosynthesis class K)
- PKN2 (protein kinase N2)
- PLOD1 (procollagen-lysine,2-oxoglutarate 5-dioxygenase 1)
- POLG (DNA polymerase gamma, catalytic subunit)
- PRRC1 (proline rich coiled-coil 1)
- PTPMT1 (protein tyrosine phosphatase mitochondrial 1)
- PVR (PVR cell adhesion molecule)
- RABAC1 (Rab acceptor 1)
- RCN2 (reticulocalbin 2)
- REXO2 (RNA exonuclease 2)
- RGS22 (regulator of G protein signaling 22)
- RHOT1 (ras homolog family member T1)
- RNF213 (ring finger protein 213)
- RPP40 (ribonuclease P/MRP subunit p40)
- SCCPDH (saccharopine dehydrogenase (putative))
- SEC62 (SEC62 preprotein translocation factor)
- SERPINB5 (serpin family B member 5)
- SLC25A22 (solute carrier family 25 member 22)
- SMIM20 (small integral membrane protein 20)
- SUN2 (Sad1 and UNC84 domain containing 2)
- SYNM (synemin)
- SYVN1 (synoviolin 1)
- TAMM41 (TAM41 mitochondrial translocator assembly and maintenance homolog)
- TECR (trans-2,3-enoyl-CoA reductase)
- TM9SF1 (transmembrane 9 superfamily member 1)
- TMEM209 (transmembrane protein 209)
- TPPP3 (tubulin polymerization promoting protein family member 3)
- TRIM32 (tripartite motif containing 32)
- USE1 (unconventional SNARE in the ER 1)
- XAB2 (XPA binding protein 2)
- ZBTB18 (zinc finger and BTB domain containing 18)
- ZC3H11B (zinc finger CCCH-type containing 11B)
- ZMYM4 (zinc finger MYM-type containing 4)

Gene set: RPMI-8866
cell line derived from Chronic Myelogenous Leukemia Tumour (Cell Model Passports, SIDM00482)
Link: https://cellmodelpassports.sanger.ac.uk/passports/SIDM00482
